Organism: Homo sapiens
Source: Harmonizome dataset DisGeNET Gene-Disease Associations
Set type: disease
Association: gene-disease associations curated from genetic association studies
Measurement: genetic association by data aggregation from genome-wide association and other genetic association studies

Genes (25):
STS, CCL2, LGALS3, ANPEP, PYCARD, CCN1, TLR3, CXCL12, TLR4, ACTB, CDKN1B, CD3D, CEBPD, SIRT7, IL4, TNF, MYH6, EDN1, CCR5, CD247, C3AR1, NLRP3, HPRT1, TNFRSF12A, ISG15

Gene list: Inflammatory Cardiomyopathy
Link: https://www.disgenet.org/browser/0/1/0/C3532222
